# TBR1 (T-box brain transcription factor 1)

Organism: Homo sapiens
Source: ChEA3 tissue library, fibroblast
Content: genes co-expressed with the factor in samples of this tissue

Co-expressed genes (300):
ADAMTS18, FAM110D, ADRB1, CRB1, AICDA, RIPPLY3, MIR9-1HG, IFNL3P1, AC004386.4, PPIAL4G, NOVA1, ZNF688, RP5-928E24.4, ADPRHL1, EMCN, KLRK1, STAR, RP11-329N22.2, FOXB1, ATP8A2, SLITRK2, RP1-296G17.3, PSD4, KLF15, RND1,
CCDC170, MOBP, HNF1B, NTNG2, MSX1, CTD-2062F14.2, GAN, ERLIN2, AC008686.1, LILRA5, KRTAP4-16, GDF7, RP11-638L3.4, RBBP8P1, KB-1980E6.2, ARK2C, UCN3, ETV3, DNAJB5P1, TMPRSS11B, PAX6, OR7E148P, OPRK1, GRIA4, GAD2,
GSTO2, AC092638.2, MAS1, RP11-350E12.5, TRMT9B, PPIE, AFMID, RPS6P21, FOXI2, SHISA9, ASGR1, SCLY, CCL16, OR8B5P, TEDDM1, POM121L9P, AFF2, RP11-350G24.2, ANKRD34A, TLCD2, DCAKD, ABC7-42418200C9.1, RP11-252A24.2, RASA4B, ZNF285,
ALG14, NOVA2, TCEANC, RP11-628J14.1, FUT2, AC002429.5, GCM1, SLC5A5, PCBD2, LMOD2, CICP27, PPP1R9A, TMEM41A, MAFA, DOK2, AC004019.10, BCL10, SLC25A48, HS3ST2, SLC16A10, ERBB4, MICA, DGAT2, CCNDBP1, CELF5,
TSPAN32, AC083899.1, ICA1, C6orf132, SACK1H, HS3ST4, SYT12, AGBL2, MAPKBP1, IL1RAPL1, PEAK3, BLTP3A, LGI1, SIX3, JAKMIP2, RPL6P21, NDRG2, LMO3, NIFKP4, FIS1, RP5-964H19.2, HS3ST3B1, AC074141.3, NPFFR1, CDKL1,
ZNF705D, RP11-333E13.4, IRF4, PROCA1, FAR2P1, EPO, POU2F3, PGLYRP2, DMRTB1, GOLGA2P6, SLC29A4P1, DUTP4, OR4K5, AC115115.4, IGKV3OR22-2, AC110754.3, RP11-558F24.2, RP11-51E20.1, CENPUP2, CBX1P5, AKR1C8, IRGC, BOD1L2, CST8, UBE3D,
MEP1AP4, RPL23AP22, TNIP3, KLF8P1, SLC25A5P9, KYNUP3, FCGR3B, AQR, ABHD17AP6, SBK3, HDC, LMX1A, RTEL1P1, AF165138.7, SLC15A1, ADCYAP1R1, ICOS, PGAM1P11, PAX2, ZNF66, TTI2, MPO, AC140725.8, RP11-527L4.9, FKBP9P1,
RND2, RP11-959F10.5, SFI1, ST8SIA1, LCE1B, SFTPC, ANKRD62, ZNF3, SKIDA1, TECTB, DOCK8, TMEM107, HINT3, CD180, RP11-69H7.2, CCDC78, AC006987.6, PRR9, VWA5B2, CTC-479C5.12, RPS3AP46, SLC12A5, CD3G, SPRR2E, PAK5,
CSPG5, FAM197Y9, TSPAN10, ADAM20P1, RPLP0P2, YEATS2, PXYLP1, DLX3, SLC24A4, DSTNP1, GPT, ZNF284, PCYT1B, KCNMB4, AP1S3, RP1-131F15.2, RHD, SENP2, PHACTR3, EFCAB12, MPZL3, KDM3B, DAPK2, NDUFB1, ITGAX,
APOA2, MEIOC, SIAE, PROSER3, GFRA3, ENTPD8, RPL37AP1, RPL29P2, TEX2, CACNG3, RP11-5A19.5, MATCAP2, FAM180B, ZFR2, RAB37, NFATC3, AC013470.8, DLX6, FANCD2, XYLT2, SGPL1, NOS1AP, MYH7B, HNF4A, FBXO48,
USP27X, GTF2IRD2, RPS6KA6, NUGGC, ONECUT2, RP1, CORIN, DNAL1, GPR35, MSI1, ACTG1P16, NUTM2G, IQCN, ALDH1B1, PPIL6, IL10RA, CELF4, AKIP1, ODAD1, HAUS2, MTND5P28, TMEM238, EMX2, LAIR1, GOLGA8S,
RP11-503N18.5, CDH4, SHISA6, SCRG1, ADGRF1, AMER3, CHRNA4, ICA1L, SULT1C2, TFAP4, PM20D2, PGPEP1, MDGA2, RP11-766F14.2, SRGAP2B, TTLL9, AC098614.2, ZBTB25, GPLD1, SPMIP5, EXOSC6, SRARP, NPM2, PCDHGB6, STS
